# Trifluoperazine

Organism: Homo sapiens
Source: Harmonizome dataset DrugBank Drug Targets
Set type: drug
Association: protein-drug associations by manual literature curation
Measurement: association by literature curation

A member of the class of phenothiazines that is phenothiazine having a trifluoromethyl subsitituent at the 2-position and a 3-(4-methylpiperazin-1-yl)propyl group at the N-10 position. (Chemical Entities of Biological Interest Ontology, CHEBI_45951)

Genes (8):
- ADRA1A (adrenoceptor alpha 1A)
- CALM1 (calmodulin 1)
- CALY (calcyon neuron specific vesicular protein)
- DRD2 (dopamine receptor D2)
- S100A4 (S100 calcium binding protein A4)
- TNNC1 (troponin C1, slow skeletal and cardiac type)
- UGT1A4 (UDP glucuronosyltransferase family 1 member A4)
- XDH (xanthine dehydrogenase)

Link: http://www.drugbank.ca/drugs/DB00831
